# mRNA 3'-UTR binding

Organism: Nakaseomyces glabratus CBS 138
Source: Gene Ontology annotations
Aspect: molecular function
Evidence codes: IEA electronic annotation

Binding to a 3' untranslated region of an mRNA molecule.

Genes annotated directly (2):
- CAGL0J05566g: enables, IEA
- CAGL0K07117g: enables, IEA

Identifier: GO:0003730
Synonyms: mRNA 3' UTR binding
Parent terms: is a mRNA binding
Child terms with annotated genes: mRNA 3'-UTR AU-rich region binding (1)
